NTN4
Homo sapiens, miEAA, miRTarBase mature

microRNAs (4):
hsa-miR-17-5p, hsa-miR-196a-5p, hsa-miR-20a-5p, hsa-miR-335-5p
